Organism: Mus musculus
Source: Rat Genome Database disease ontology annotations
Evidence codes: IEP expression pattern; IMP mutant phenotype; ISO sequence orthology

Genes annotated directly (36):
- Agr2 (anterior gradient 2): ISO PMID:19714807
- Akr7a5 (aldo-keto reductase family 7, member A5): ISO PMID:19077459
- Apc (APC, WNT signaling pathway regulator): ISO from ClinVar
- Brca1 (breast cancer 1, early onset): ISO from ClinVar
- Calr (calreticulin): ameliorates, ISO PMID:29072694; ISO PMID:33028359
- Ccnd1 (cyclin D1): ISO PMID:22939953 | severity, ISO PMID:25470788
- Cd59b (CD59b antigen): disease progression, ISO PMID:32663515
- Cdk4 (cyclin dependent kinase 4): severity, ISO PMID:29735403
- Cfhr2 (complement factor H-related 2): disease progression, ISO PMID:32663515
- E2f1 (E2F transcription factor 1): ISO PMID:27573434 | severity, ISO PMID:12650514; ISO PMID:17233815
- Foxm1 (forkhead box M1): disease progression, ISO PMID:24859161
- Fubp1 (far upstream element (FUSE) binding protein 1): ISO PMID:32481602
- Glipr2 (GLI pathogenesis-related 2): disease progression, ISO PMID:32663515
- Got1 (glutamic-oxaloacetic transaminase 1, soluble): treatment, ISO PMID:23535601
- Hspa8 (heat shock protein family A (Hsp70) member 8): disease progression, ISO PMID:32663515
- Ikbkb (inhibitor of kappaB kinase beta): susceptibility, IMP PMID:22264792
- Kras (Kras proto-oncogene, GTPase): ISO from ClinVar PMID:28492532
- Mapk8 (mitogen-activated protein kinase 8): disease progression, IEP PMID:23237571 | severity, IMP PMID:28837246
- Mir155 (microRNA 155): disease progression, ISO PMID:28198398
- Mir494 (microRNA 494): ameliorates, ISO PMID:24859161 | disease progression, ISO PMID:24859161
- Pgf (placental growth factor): severity, IMP PMID:26861455
- Pik3cg (phosphatidylinositol-4,5-bisphosphate 3-kinase catalytic subunit gamma): ISO PMID:20876794
- Pik3r2 (phosphoinositide-3-kinase regulatory subunit 2): severity, ISO PMID:15591514
- Pld1 (phospholipase D1): severity, ISO PMID:27713167
- Ptprb (protein tyrosine phosphatase receptor type B): disease progression, ISO PMID:32663515
- Ptprm (protein tyrosine phosphatase receptor type M): disease progression, ISO PMID:32663515
- Rac1 (Rac family small GTPase 1): IEP PMID:21684285; ISO PMID:23334332
- Rala (Ras like proto-oncogene A): ISO PMID:29113235
- S100a8 (S100 calcium binding protein A8 (calgranulin A)): disease progression, ISO PMID:32663515
- Smad2 (SMAD family member 2): severity, ISO PMID:26908446
- Tgfb1 (transforming growth factor, beta 1): ameliorates, ISO PMID:8253361
- Tgfb2 (transforming growth factor, beta 2): ameliorates, ISO PMID:8253361
- Tgfb3 (transforming growth factor, beta 3): ameliorates, ISO PMID:8253361
- Tgfbr1 (transforming growth factor, beta receptor I): ameliorates, ISO PMID:17297450
- Vegfd (vascular endothelial growth factor D): ISO PMID:21410412
- Vnn1 (vanin 1): disease progression, ISO PMID:32663515

Disease: pancreatic ductal adenocarcinoma
A pancreatic adenocarcinoma that derives from pancreatic duct cells.
Identifier: DOID:3498
Synonyms: ductal adenocarcinoma of the pancreas; pancreatic tubular adenocarcinoma; PDAC
Parent terms: is a pancreatic ductal carcinoma; is a pancreatic adenocarcinoma
Child terms with annotated genes: pancreatic adenosquamous carcinoma (1)
